GO term: extracellular membrane-bounded organelle
Species: Macaca mulatta
Database: Gene Ontology annotations
Description: Organized structure of distinctive morphology and function, bounded by a lipid bilayer membrane and occurring outside the cell.
Identifier: GO:0065010
Synonyms: extracellular membrane-enclosed organelle
Parent terms: is a membrane-bounded organelle; is a extracellular organelle
Child terms with annotated genes: extracellular vesicle (96)
Aspect: cellular component
Evidence codes: IBA biological aspect of ancestor; IEA electronic annotation

Genes annotated directly (2):
- ALPL (alkaline phosphatase, biomineralization associated): located in, IEA
- PHOSPHO1 (phosphoethanolamine/phosphocholine phosphatase 1): is active in, IBA | located in, IEA

Further genes annotated to more specific terms (96):
- ABCB6 (ATP binding cassette subfamily B member 6)
- ACE (angiotensin I converting enzyme)
- ACTG1 (actin gamma 1)
- ADAM15 (ADAM metallopeptidase domain 15)
- AGO2 (argonaute RISC catalytic component 2)
- AHNAK (AHNAK nucleoprotein)
- ALB (albumin)
- ALDOA (aldolase, fructose-bisphosphate A)
- ANPEP (alanyl aminopeptidase, membrane)
- ANXA1 (annexin A1)
- ANXA2 (annexin A2)
- AOC1 (amine oxidase copper containing 1)
- AP3B1 (adaptor related protein complex 3 subunit beta 1)
- AP3D1 (adaptor related protein complex 3 subunit delta 1)
- APOA1 (apolipoprotein A1)
- APOA4 (apolipoprotein A4)
- APOA5 (apolipoprotein A5)
- APOE (apolipoprotein E)
- AQP2 (aquaporin 2)
- ARRDC1 (arrestin domain containing 1)
- ARRDC4 (arrestin domain containing 4)
- ATG9A (autophagy related 9A)
- BAG6 (BAG cochaperone 6)
- BHMT2 (betaine--homocysteine S-methyltransferase 2)
- BLOC1S6 (biogenesis of lysosomal organelles complex 1 subunit 6)
- CA4 (carbonic anhydrase 4)
- CD274 (CD274 molecule)
- CD47 (CD47 molecule)
- CD63 (CD63 molecule)
- CD81 (CD81 molecule)
- CD86 (CD86 molecule)
- CD9 (CD9 molecule)
- CLIC1 (chloride intracellular channel 1)
- CUBN (cubilin)
- DEFB1 (defensin beta 1)
- DICER1 (dicer 1, ribonuclease III)
- EGF (epidermal growth factor)
- EPCIP (exosomal polycystin 1 interacting protein)
- FASLG (Fas ligand)
- FN1 (fibronectin 1)
- GARS1 (glycyl-tRNA synthetase 1)
- GPRC5A (G protein-coupled receptor class C group 5 member A)
- GPRC5B (G protein-coupled receptor class C group 5 member B)
- GPRC5C (G protein-coupled receptor class C group 5 member C)
- GPRC5D (G protein-coupled receptor class C group 5 member D)
- H2AC6 (H2A clustered histone 6)
- H2BC10 (H2B clustered histone 10)
- HAS2 (hyaluronan synthase 2)
- HEXD (hexosaminidase D)
- HNRNPA2B1 (heterogeneous nuclear ribonucleoprotein A2/B1)
- HSPA4 (heat shock protein family A (Hsp70) member 4)
- HSPA8 (heat shock protein family A (Hsp70) member 8)
- ICAM1 (intercellular adhesion molecule 1)
- IL1B (interleukin 1 beta)
- ITGA2B (integrin subunit alpha 2b)
- LAMP2 (lysosomal associated membrane protein 2)
- LOC100425407 (aminoacylase-1)
- MYOC (myocilin)
- NAGLU (N-acetyl-alpha-glucosaminidase)
- NSUN2 (NOP2/Sun RNA methyltransferase 2)
- PDCD6IP (programmed cell death 6 interacting protein)
- PKD1 (polycystin 1, transient receptor potential channel interacting)
- PKD2 (polycystin 2, transient receptor potential cation channel)
- PKHD1 (PKHD1 ciliary IPT domain containing fibrocystin/polyductin)
- PLAA (phospholipase A2 activating protein)
- PMEL (premelanosome protein)
- PODXL (podocalyxin like)
- PROM1 (prominin 1)
- PROM2 (prominin 2)
- QSOX1 (quiescin sulfhydryl oxidase 1)
- RAB11A (RAB11A, member RAS oncogene family)
- RAB4A (RAB4A, member RAS oncogene family)
- RAB5B (RAB5B, member RAS oncogene family)
- RAP2B (RAP2B, member of RAS oncogene family)
- SCNN1A (sodium channel epithelial 1 subunit alpha)
- SCNN1B (sodium channel epithelial 1 subunit beta)
- SCNN1G (sodium channel epithelial 1 subunit gamma)
- SDC1 (syndecan 1)
- SDCBP (syndecan binding protein)
- SERPINE1 (serpin family E member 1)
- SLC11A2 (solute carrier family 11 member 2)
- SLC12A1 (solute carrier family 12 member 1)
- SLC12A3 (solute carrier family 12 member 3)
- SLC26A4 (solute carrier family 26 member 4)
- SLC2A4 (solute carrier family 2 member 4)
- SLC30A3 (solute carrier family 30 member 3)
- SLC9A3 (solute carrier family 9 member A3)
- SNAPIN (SNAP associated protein)
- SNX18 (sorting nexin 18)
- SORD (sorbitol dehydrogenase)
- SRI (sorcin)
- TFRC (transferrin receptor)
- TMEM98 (transmembrane protein 98)
- TSG101 (tumor susceptibility 101)
- VASN (vasorin)
- XPNPEP2 (X-prolyl aminopeptidase 2)
